Translesion synthesis by REV1
Homo sapiens, miEAA, miRPathDB Reactome mature

microRNAs (13):
hsa-miR-488-3p, hsa-miR-301b-3p, hsa-miR-3666, hsa-miR-6730-5p, hsa-miR-4295, hsa-miR-653-5p, hsa-miR-454-3p, hsa-miR-130a-3p, hsa-miR-6716-5p, hsa-miR-93-5p, hsa-miR-615-3p, hsa-miR-130b-3p, hsa-miR-301a-3p
